positive regulation of fatty acid oxidation
Caenorhabditis elegans, Gene Ontology annotations

Any process that activates or increases the frequency, rate or extent of fatty acid oxidation.

Identifier: GO:0046321
Synonyms: up regulation of fatty acid oxidation; up-regulation of fatty acid oxidation; upregulation of fatty acid oxidation
Parent terms: is a positive regulation of fatty acid metabolic process; is a regulation of fatty acid oxidation
Regulates: positively regulates fatty acid oxidation
Child terms with annotated genes: positive regulation of fatty acid beta-oxidation (1)
Aspect: biological process
Evidence codes: IGI genetic interaction

Genes annotated directly (2):
- paqr-2 (Adiponectin receptor protein): involved in, IGI with paqr-1 PMID:21712952
- paqr-1 (Adiponectin receptor protein 1;Progestin and adipoQ receptor-like protein 1): involved in, IGI with paqr-2 PMID:21712952

Further genes annotated to more specific terms (1):
- hsf-1 (Heat shock transcription factor hsf-1)
